# WSU-DLCL2

Organism: Homo sapiens
Source: Harmonizome dataset COSMIC Cell Line Gene CNV Profiles
Set type: cell line
Association: gene-cell line associations by copy number variation of gene across cell lines
Measurement: copy number variation by microarray

cell line derived from haematopoietic_and_lymphoid_tissue (Cancer Cell Line Encyclopedia)

Low copy number (5):
- ELK2AP (ETS transcription factor ELK2A, pseudogene)
- IGHD (immunoglobulin heavy constant delta)
- IGHG1 (immunoglobulin heavy constant gamma 1 (G1m marker))
- SPATA31A6 (SPATA31 subfamily A member 6)
- CNTNAP3B (contactin associated protein family member 3B)
